Organism: Xenopus tropicalis
Source: Alliance of Genome Resources disease annotations
Evidence codes: IEA electronic annotation

Associated genes (1):
- map3k7 (mitogen-activated protein kinase kinase kinase 7): implicated via orthology, IEA based on MAP3K7 (Hsa)

Disease: frontometaphyseal dysplasia 2
A frontometaphyseal dysplasia characterized by generalized skeletal dysplasia, deafness, urogenital defects and an increased tendency to form keloid scars that has material basis in heterozygous mutation in MAP3K7 on chromosome 6q15.
Identifier: DOID:0111787
Synonyms: FMD2
Parent terms: is a autosomal dominant disease; is a frontometaphyseal dysplasia
